# response to alkaloid

Organism: Homo sapiens
Source: Harmonizome dataset GO Biological Process Annotations 2015
Set type: biological process

Any process that results in a change in state or activity of a cell or an organism (in terms of movement, secretion, enzyme production, gene expression, etc.) as a result of an alkaloid stimulus. Alkaloids are a large group of nitrogenous substances found in naturally in plants, many of which have extracts that are pharmacologically active. (Gene Ontology, GO_0043279)

Genes (99):
- SLC8A1 (solute carrier family 8 member A1)
- PDX1 (pancreatic and duodenal homeobox 1)
- CRH (corticotropin releasing hormone)
- GSTM2 (glutathione S-transferase mu 2)
- VCAM1 (vascular cell adhesion molecule 1)
- SNCG (synuclein gamma)
- AIF1 (allograft inflammatory factor 1)
- NPFF (neuropeptide FF-amide peptide precursor)
- EDNRA (endothelin receptor type A)
- CHRNA4 (cholinergic receptor nicotinic alpha 4 subunit)
- IGF2 (insulin like growth factor 2)
- EN1 (engrailed homeobox 1)
- ABAT (4-aminobutyrate aminotransferase)
- BLM (BLM RecQ like helicase)
- DHODH (dihydroorotate dehydrogenase (quinone))
- SLC7A11 (solute carrier family 7 member 11)
- OXTR (oxytocin receptor)
- RAD51 (RAD51 recombinase)
- RYR3 (ryanodine receptor 3)
- TACR3 (tachykinin receptor 3)
- PPP5C (protein phosphatase 5 catalytic subunit)
- SMPD1 (sphingomyelin phosphodiesterase 1)
- CHEK1 (checkpoint kinase 1)
- PRKCG (protein kinase C gamma)
- TNF (tumor necrosis factor)
- HDAC5 (histone deacetylase 5)
- STAR (steroidogenic acute regulatory protein)
- GNAO1 (G protein subunit alpha o1)
- GNAL (G protein subunit alpha L)
- PPARG (peroxisome proliferator activated receptor gamma)
- ADRA1B (adrenoceptor alpha 1B)
- SPIDR (scaffold protein involved in DNA repair)
- TRPV1 (transient receptor potential cation channel subfamily V member 1)
- MDM2 (MDM2 proto-oncogene)
- BCL2 (BCL2 apoptosis regulator)
- RELA (RELA proto-oncogene, NF-kB subunit)
- NFKB1 (nuclear factor kappa B subunit 1)
- RYR1 (ryanodine receptor 1)
- CYP11A1 (cytochrome P450 family 11 subfamily A member 1)
- CNR1 (cannabinoid receptor 1)
- FKBP1A (FKBP prolyl isomerase 1A)
- NKX6-1 (NK6 homeobox 1)
- FOSB (FosB proto-oncogene, AP-1 transcription factor subunit)
- TACR1 (tachykinin receptor 1)
- PRKCE (protein kinase C epsilon)
- PPP1R9B (protein phosphatase 1 regulatory subunit 9B)
- IL13 (interleukin 13)
- SLC18A2 (solute carrier family 18 member A2)
- SRR (serine racemase)
- TNFRSF1A (TNF receptor superfamily member 1A)
- OXT (oxytocin/neurophysin I prepropeptide)
- HTR3A (5-hydroxytryptamine receptor 3A)
- SDC2 (syndecan 2)
- ATP1A2 (ATPase Na+/K+ transporting subunit alpha 2)
- CASQ2 (calsequestrin 2)
- HMOX1 (heme oxygenase 1)
- DRD3 (dopamine receptor D3)
- KCNJ11 (potassium inwardly rectifying channel subfamily J member 11)
- GPX1 (glutathione peroxidase 1)
- KCNK1 (potassium two pore domain channel subfamily K member 1)
- EDN1 (endothelin 1)
- FOSL2 (FOS like 2, AP-1 transcription factor subunit)
- HNMT (histamine N-methyltransferase)
- RYR2 (ryanodine receptor 2)
- CRHBP (corticotropin releasing hormone binding protein)
- HDAC2 (histone deacetylase 2)
- DRD2 (dopamine receptor D2)
- BAD (BCL2 associated agonist of cell death)
- OPRM1 (opioid receptor mu 1)
- ADA (adenosine deaminase)
- SLC6A1 (solute carrier family 6 member 1)
- DPYSL2 (dihydropyrimidinase like 2)
- BCHE (butyrylcholinesterase)
- GNAT3 (G protein subunit alpha transducin 3)
- MSX1 (msh homeobox 1)
- PRKAA1 (protein kinase AMP-activated catalytic subunit alpha 1)
- PTK2B (protein tyrosine kinase 2 beta)
- BCL2L1 (BCL2 like 1)
- CHRNB2 (cholinergic receptor nicotinic beta 2 subunit)
- HOMER1 (homer scaffold protein 1)
- SLC6A3 (solute carrier family 6 member 3)
- AVP (arginine vasopressin)
- NGF (nerve growth factor)
- TMED10 (transmembrane p24 trafficking protein 10)
- HTR1B (5-hydroxytryptamine receptor 1B)
- CAD (carbamoyl-phosphate synthetase 2, aspartate transcarbamylase, and dihydroorotase)
- TAC1 (tachykinin precursor 1)
- IL6 (interleukin 6)
- ICAM1 (intercellular adhesion molecule 1)
- SLC34A1 (solute carrier family 34 member 1)
- DDC (dopa decarboxylase)
- GRIN1 (glutamate ionotropic receptor NMDA type subunit 1)
- TH (tyrosine hydroxylase)
- UQCRC1 (ubiquinol-cytochrome c reductase core protein 1)
- NTRK1 (neurotrophic receptor tyrosine kinase 1)
- EGR1 (early growth response 1)
- PPP2R2A (protein phosphatase 2 regulatory subunit Balpha)
- PEA15 (proliferation and apoptosis adaptor protein 15)
- DRD5 (dopamine receptor D5)

Link: http://amigo.geneontology.org/amigo/term/GO:0043279
